Organism: Gallus gallus
Source: Gene Ontology annotations
Aspect: biological process
Evidence codes: IEA electronic annotation

Genes annotated directly: involved in, IEA (7):
- ADIPOR1 (adiponectin receptor 1)
- DAB2IP (DAB2 interacting protein)
- DUSP10 (dual specificity phosphatase 10)
- PFN2 (profilin 2)
- PTPN23 (protein tyrosine phosphatase, non-receptor type 23)
- PTPRG (protein tyrosine phosphatase, receptor type G)
- PTPRR (protein tyrosine phosphatase, receptor type R)

Further genes annotated to more specific terms (1):
PTEN

GO term: negative regulation of epithelial cell migration
Any process that stops, prevents, or reduces the frequency, rate or extent of epithelial cell migration.
Identifier: GO:0010633
Parent terms: is a regulation of epithelial cell migration; is a negative regulation of cell migration; is a negative regulation of multicellular organismal process
Regulates: negatively regulates epithelial cell migration
Child terms with annotated genes: negative regulation of keratinocyte migration (1)
